Organism: Homo sapiens
Source: Harmonizome dataset GO Molecular Function Annotations 2023
Set type: molecular function
Association: gene-molecular function associations from curated gene annotations
Measurement: association by literature curation

Genes (43):
FAAH, LCP1, AADAC, PITPNM3, MGLL, ABHD6, DDHD1, PNPLA5, ABHD12B, ABHD2, ABHD15, LIPG, LYPLA1, PNLIPRP2, DDHD2, PNPLA2, LIPC, ABHD1, LDAH, PNLIP, PNPLA1, CEL, ABHD5, LIPF, PLA2G10,
CES1, PLA1A, LCAT, PNPLA4, ABHD16A, PNLIPRP1, PLBD2, LIPI, DAGLB, DAGLA, ABHD16B, PLBD1, SMPD3, ABHD3, LIPE, NCEH1, PNPLA3, ABHD12

Gene set: lipase activity
Catalysis of the hydrolysis of a lipid or phospholipid. (Gene Ontology, GO_0016298)
Link: http://amigo.geneontology.org/amigo/term/GO:0016298
